Relations of Homo sapiens PRSS53 in curated interaction databases, through Pathway Commons

PRSS53 interacts with LMLN (BioGRID) [PMID 33961781]; UBAP2 (IntAct/BioGRID) [PMID 32296183].